pituitary-dependent Cushing's disease
Homo sapiens, Alliance of Genome Resources disease annotations

A disease of the PITUITARY GLAND characterized by the excess amount of ADRENOCORTICOTROPIC HORMONE secreted. This leads to hypersecretion of cortisol (HYDROCORTISONE) by the ADRENAL GLANDS resulting in CUSHING SYNDROME.

Identifier: DOID:3946
Synonyms: Cushing disease; inappropriate ACTH secretion syndrome; Inappropriate Adrenocorticotropic Hormone Secretion; overproduction of ACTH; Pituitary ACTH Hypersecretion; Pituitary Cushing Disease
Parent terms: is a hyperpituitarism
Evidence codes: IEA electronic annotation

Associated genes (1):
- SCG5 (secretogranin V): implicated via orthology, IEA based on Scg5 (Mmu)
